# zafirlukast CTD 00002560

Organism: Homo sapiens
Source: Enrichr library DSigDB
Set type: genes related to a drug: targets, kinase assay hits, perturbation signatures and literature links
Resource: http://tanlab.ucdenver.edu/DSigDB/DSigDBv1.0/

Genes (43):
ABCB11, ABCC1, AHR, AR, BAZ2B, BCL2L1, CACNA1B, CACNA1H, CXCL8, CYP1A2, CYP2C19, CYP2C8, CYP2C9, CYP2D6, CYP3A4, CYSLTR1, CYSLTR2, EDN1, EIF4H, GFER, GMNN, IFNG, IL6, KAT2A, KCNQ1,
MAPK1, NFE2L2, NOD1, NR3C1, NRP2, POLB, PPARG, PPP1CA, RNASE3, SAE1, SLC22A2, SLC47A1, SLC47A2, TNF, UBA2, UBE2I, USP1, VDR
